# MYO2

Organism: Saccharomyces cerevisiae
Source: YeastEnrichr library PPI Hubs BioGRID 2018
Set type: interaction partners of the named gene

Genes (117):
- SEC6 (SNARE-binding exocyst subunit SEC6)
- SPA2 (Spa2p)
- PAT1 (deadenylation-dependent mRNA-decapping factor PAT1)
- RRP6 (exosome nuclease subunit RRP6)
- CRM1 (exportin CRM1)
- RPL16A (60S ribosomal protein uL13 RPL16A)
- VPS64 (Vps64p)
- SNF7 (ESCRT-III subunit protein SNF7)
- BMH2 (14-3-3 family protein BMH2)
- INP2 (Inp2p)
- RHO3 (Rho family GTPase RHO3)
- ISW1 (chromatin-remodeling ATPase ISW1)
- EXO84 (exocyst subunit EXO84)
- NOT3 (CCR4-NOT core subunit NOT3)
- SWE1 (tyrosine protein kinase SWE1)
- SHE2 (She2p)
- ACT1 (actin)
- SGM1 (Sgm1p)
- TOM1 (E3 ubiquitin-protein ligase TOM1)
- MCM5 (MCM DNA helicase complex subunit MCM5)
- PUF3 (mRNA-binding protein PUF3)
- STP22 (ubiquitin-binding ESCRT-I subunit protein STP22)
- CDC28 (cyclin-dependent serine/threonine-protein kinase CDC28)
- CTR9 (Ctr9p)
- ISM1 (isoleucine--tRNA ligase ISM1)
- TMA46 (translation machinery-associated protein TMA46)
- NMD5 (Nmd5p)
- HSP78 (chaperone ATPase HSP78)
- YPT32 (Rab family GTPase YPT32)
- BMH1 (14-3-3 family protein BMH1)
- RIM11 (serine/threonine protein kinase RIM11)
- TVP18 (Tvp18p)
- NNF1 (MIND complex subunit NNF1)
- VAM6 (Vam6p)
- DCP1 (Dcp1p)
- ZIP1 (Zip1p)
- SRO7 (Rab GTPase-binding protein SRO7)
- UBP3 (mRNA-binding ubiquitin-specific protease UBP3)
- MAM33 (Mam33p)
- DCP1A
- SEC3 (GTP-Rho binding exocyst subunit SEC3)
- DHH1 (DExD/H-box ATP-dependent RNA helicase DHH1)
- YPT31 (Rab family GTPase YPT31)
- MLC1 (Mlc1p)
- MDM34 (ERMES complex subunit MDM34)
- RGA1 (GTPase-activating protein RGA1)
- CUL3 (cullin CUL3)
- STE5 (Ste5p)
- MKS1 (Mks1p)
- CSE4 (centromeric DNA-binding histone H3-like protein CSE4)
- CRN1 (coronin)
- PWP1 (rRNA-processing protein PWP1)
- RVB1 (RuvB family ATP-dependent DNA helicase pontin)
- SPT21 (Spt21p)
- SEC4 (Rab family GTPase SEC4)
- FAP1 (Fap1p)
- SEC8 (exocyst subunit SEC8)
- GCN5 (histone acetyltransferase GCN5)
- PEX3 (Pex3p)
- GCN1 (Gcn1p)
- ATG9 (autophagy protein ATG9)
- HHT1 (histone H3)
- SCP160 (Scp160p)
- MMM1 (ERMES complex subunit MMM1)
- KEL1 (Kel1p)
- ATG27 (Atg27p)
- NCA2 (Nca2p)
- SMY1 (Smy1p)
- RVB2 (RuvB family ATP-dependent DNA helicase reptin)
- YPT11 (Rab family GTPase YPT11)
- BCY1 (cAMP-dependent protein kinase regulatory subunit BCY1)
- SHE4 (She4p)
- TOR2 (phosphatidylinositol kinase-related protein kinase TOR2)
- FMP32 (Fmp32p)
- TMA108 (Tma108p)
- PEX7 (Pex7p)
- PMP1 (proteolipid ATPase)
- SBP1 (Sbp1p)
- SPT7 (SAGA histone acetyltransferase complex subunit SPT7)
- MYO2 (myosin 2)
- HHT2 (histone H3)
- SEC10 (exocyst subunit SEC10)
- KCS1 (inositol polyphosphate kinase KCS1)
- BUB1 (protein kinase BUB1)
- EXO70 (GTP-Rho binding exocyst subunit EXO70)
- SEC5 (exocyst subunit SEC5)
- TAF5 (chromatin modification protein)
- ATG23 (Atg23p)
- KAR9 (Kar9p)
- MEC3 (Mec3p)
- CCR4 (CCR4-NOT core exoribonuclease subunit CCR4)
- RRP46 (exosome non-catalytic core subunit RRP46)
- SAM1 (methionine adenosyltransferase SAM1)
- MYO1 (myosin 1)
- SSH4 (Ssh4p)
- PEX19 (Pex19p)
- DCP1B
- SAT4 (serine/threonine protein kinase SAT4)
- BUD6 (formin-mediated actin nucleation enhancer)
- RPN1 (proteasome regulatory particle base subunit RPN1)
- TOR1 (phosphatidylinositol kinase-related protein kinase TOR1)
- RCK2 (serine/threonine protein kinase RCK2)
- LSM1 (Lsm1p)
- ARK1 (serine/threonine protein kinase ARK1)
- UBP15 (ubiquitin-specific protease UBP15)
- HRT1 (SCF ubiquitin ligase complex subunit HRT1)
- DYN1 (dynein heavy chain)
- SPT10 (Spt10p)
- CMD1 (calmodulin)
- VAC17 (Vac17p)
- RPB3 (DNA-directed RNA polymerase II core subunit RPB3)
- HSP104 (chaperone ATPase HSP104)
- SKI6 (exosome non-catalytic core subunit SKI6)
- MMR1 (Mmr1p)
- SEC15 (Rab GTPase-binding exocyst subunit SEC15)
- RRP42 (exosome non-catalytic core subunit RRP42)
- GYP5 (GTPase-activating protein GYP5)
